Compound: PLINABULIN
Species: Homo sapiens
Database: DGIdb

Targets (15):
- TUBB8 (tubulin beta 8 class VIII): inhibitor; ChEMBL
- TUBB (tubulin beta class I): inhibitor; ChEMBL, TTD
- TUBB3 (tubulin beta 3 class III): inhibitor; ChEMBL
- TUBB4A (tubulin beta 4A class IVa): inhibitor; ChEMBL
- TUBA3E (tubulin alpha 3e): inhibitor; ChEMBL
- TUBA1A (tubulin alpha 1a): inhibitor; ChEMBL
- TUBA1B (tubulin alpha 1b): inhibitor; ChEMBL
- TUBA3C (tubulin alpha 3c): inhibitor; ChEMBL
- TUBB6 (tubulin beta 6 class V): inhibitor; ChEMBL
- TUBA4A (tubulin alpha 4a): inhibitor; ChEMBL
- TUBB1 (tubulin beta 1 class VI): inhibitor; ChEMBL
- TUBB2B (tubulin beta 2B class IIb): inhibitor; ChEMBL
- TUBA1C (tubulin alpha 1c): inhibitor; ChEMBL
- TUBB4B (tubulin beta 4B class IVb): inhibitor; ChEMBL
- TUBB2A (tubulin beta 2A class IIa): inhibitor; ChEMBL
